# GOBP_LUNG_EPITHELIUM_DEVELOPMENT

Organism: Homo sapiens
Source: MSigDB 2026.2.Hs, GO biological process

lung epithelium development

Members (19):
- SRSF6 (serine and arginine rich splicing factor 6)
- CDC42 (cell division cycle 42)
- IL13 (interleukin 13)
- ASCL1 (achaete-scute family bHLH transcription factor 1)
- WFDC2 (WAP four-disulfide core domain 2)
- LTA4H (leukotriene A4 hydrolase)
- NFIB (nuclear factor I B)
- RCN3 (reticulocalbin 3)
- GRHL2 (grainyhead like transcription factor 2)
- FGF7 (fibroblast growth factor 7)
- FGF10 (fibroblast growth factor 10)
- STRA6 (signaling receptor and transporter of retinol STRA6)
- TP73 (tumor protein p73)
- ERRFI1 (ERBB receptor feedback inhibitor 1)
- WNT7B (Wnt family member 7B)
- BMP4 (bone morphogenetic protein 4)
- FOXJ1 (forkhead box J1)
- PKD1 (polycystin 1, transient receptor potential channel interacting)
- FGFR2 (fibroblast growth factor receptor 2)

Exact source: GO:0060428
